# Vulvar Vestibulitis Syndrome

Organism: Homo sapiens
Source: Enrichr library Rare Diseases AutoRIF ARCHS4 Predictions
Set type: genes associated with a disease
Resource: https://amp.pharm.mssm.edu/geneshot/

Genes (200):
ABCD1 ABTB2 ACOD1 ACP5 ACSL1 ADA2 ADGRE2 ADORA2A AMPD3 AOAH AP5B1 APOBR AQP9 ARAP1 ARHGAP31 ARHGEF11 ARHGEF2 ARRB2 BCL2A1 BCL3 C1QA C1QC C3AR1 C5AR1 CAPG
CASP5 CCL3L3 CCR1 CCR5 CCRL2 CD14 CD274 CD4 CD40 CD68 CEBPB CHMP4B CHST11 CLCF1 CREG1 CSF1R CTSB CTSD CTSS CTSZ CXCL16 CXCL3 CXCL8 CYBA CYTH4
DHX58 DRAM1 EFHD2 EHD1 ELF4 ELL EMILIN2 FCER1G FCGRT FFAR3 FLVCR2 FOLR2 FOSL2 FTL GAA GBP2 GM2A GNAI2 GPR132 GPR84 GRAMD1A GRINA GRN HCAR2 HCK
HELZ2 HK3 ICAM1 IER3 IFI30 IFNGR2 IL10 IL10RA IL15RA IL1B IL1RN IL27 IRAK2 IRF5 ITGAX KMO LACTB LAMP1 LAPTM5 LCP2 LGALS9 LGMN LILRA6 LILRB1 LILRB2
LILRB3 LILRB4 LILRB5 LITAF LYN MAN2B1 MAP2K3 MAPKAPK2 METRNL MGAT1 MMP19 MMP9 MOB3C MSC MX2 MYO9B NCF2 NFKB1 NFKB2 NFKBIE NINJ1 NIPAL4 NOD2 NPL OASL
OGFR OSCAR PFKFB3 PIK3AP1 PIK3R5 PILRA PIM3 PLAUR PLEKHM2 PLEKHO1 PLEKHO2 PML PPP1R18 PRKCD PSAP PTGS2 PTPN1 RAB7B RELB RHOG RIPK1 RNASE1 RNF19B RPS6KA1 SBNO2
SECTM1 SERPINB2 SIGLEC1 SIGLEC9 SIRPA SLAMF7 SLC15A3 SLC2A6 SLC43A2 SLC49A3 SOCS1 SOCS3 SOD2 SPHK1 SPI1 SPSB1 SQOR SRC STAB1 STAT5A STK40 STX11 TBXAS1 TCIRG1 TGFB1
THEMIS2 TICAM1 TLR2 TLR4 TLR8 TMEM127 TNF TNFAIP2 TNFRSF14 TNFRSF1B TNIP1 TNIP3 TOM1 TRAF1 TRIM25 TRIP10 TYMP TYROBP UNC93B1 VASP VAV1 VSIG4 ZC3H12A ZNF710 ZNFX1
